# hypogonadotropic hypogonadism 10 with or without anosmia

Organism: Rattus norvegicus
Source: Rat Genome Database disease ontology annotations
Evidence codes: ISO sequence orthology

A hypogonadotropic hypogonadism that has material basis in homozygous mutation in the TAC3 gene on chromosome 12q13.

Genes annotated directly (1):
- Tac3 (tachykinin precursor 3): ISO from OMIM; ISO from ClinVar PMID:25741868

Identifier: DOID:0090089
Synonyms: HH10
Parent terms: is a autosomal recessive disease; is a hypogonadotropic hypogonadism; is a Olfaction Disorders
